Set: NIPSNAP3A
Species: Homo sapiens
Database: Enrichr library BioPlex 2017
Set type: proteins that physically interact with the named protein or belong to its complex
Resource: http://bioplex.hms.harvard.edu/

Genes (13):
GATC, HSPD1, MAB21L4, NIT1, KCMF1, MRPL12, ATP5F1D, PPA2, HSDL2, SDHB, ACAD9, FGL1, OTC
